Paradoxical activation of RAF signaling by kinase inactive BRAF
Homo sapiens, miEAA, miRPathDB Reactome mature

microRNAs (23):
- hsa-let-7a-5p
- hsa-miR-140-5p
- hsa-miR-6808-3p
- hsa-miR-1268a
- hsa-miR-1268b
- hsa-miR-139-5p
- hsa-miR-3115
- hsa-miR-585-3p
- hsa-miR-6859-3p
- hsa-miR-378a-3p
- hsa-miR-224-5p
- hsa-miR-203a-5p
- hsa-miR-1243
- hsa-miR-143-3p
- hsa-miR-520g-5p
- hsa-miR-7973
- hsa-miR-642b-5p
- hsa-miR-494-3p
- hsa-miR-181a-5p
- hsa-miR-579-3p
- hsa-miR-4662a-3p
- hsa-miR-3654
- hsa-miR-550a-3p
